Microglia homeostatic, Brain
Mus musculus, singleCellBase

Papers: Chronic Peripheral Inflammation Causes a Region-Specific Myeloid Response in the Central Nervous System
Tissue: Brain

Markers, PMID 32209470 (4):
- Cx3cr1 (C-X3-C motif chemokine receptor 1)
- Tmem119 (transmembrane protein 119)
- Fcrl2 (Fc receptor like 2)
- P2ry12 (purinergic receptor P2Y, G-protein coupled 12)
